# chemical synaptic transmission, postsynaptic

Organism: Homo sapiens
Source: Harmonizome dataset GO Biological Process Annotations 2023
Set type: biological process
Association: gene-biological process associations from curated gene annotations
Measurement: association by literature curation

Genes (26):
- RAB3GAP1 (RAB3 GTPase activating protein catalytic subunit 1)
- NPFF (neuropeptide FF-amide peptide precursor)
- GSK3A (glycogen synthase kinase 3 alpha)
- CHRNA3 (cholinergic receptor nicotinic alpha 3 subunit)
- INSYN2A (inhibitory synaptic factor 2A)
- DRD2 (dopamine receptor D2)
- NLGN3 (neuroligin 3)
- MAPK8IP2 (mitogen-activated protein kinase 8 interacting protein 2)
- GRIN2B (glutamate ionotropic receptor NMDA type subunit 2B)
- ARRB2 (arrestin beta 2)
- GRIN2C (glutamate ionotropic receptor NMDA type subunit 2C)
- MEF2C (myocyte enhancer factor 2C)
- INSYN1 (inhibitory synaptic factor 1)
- CHRNA4 (cholinergic receptor nicotinic alpha 4 subunit)
- GRIN1 (glutamate ionotropic receptor NMDA type subunit 1)
- GLRA1 (glycine receptor alpha 1)
- GRID2 (glutamate ionotropic receptor delta type subunit 2)
- FOXM1 (forkhead box M1)
- GSK3B (glycogen synthase kinase 3 beta)
- GRIN2A (glutamate ionotropic receptor NMDA type subunit 2A)
- INSYN2B (inhibitory synaptic factor family member 2B)
- DRD4 (dopamine receptor D4)
- AKT1 (AKT serine/threonine kinase 1)
- NPAS4 (neuronal PAS domain protein 4)
- LRRK2 (leucine rich repeat kinase 2)
- GRIN2D (glutamate ionotropic receptor NMDA type subunit 2D)

Link: http://amigo.geneontology.org/amigo/term/GO_0099565
